N6-methyladenosine-containing RNA reader activity
Candida albicans SC5314, Gene Ontology annotations

A protein adaptor that recognizes and binds an RNA molecule modified by N6-methyladenosine (m6A), a modification present at internal sites of mRNAs and some non-coding RNAs.

Identifier: GO:1990247
Parent terms: is a protein-RNA adaptor activity
Aspect: molecular function
Evidence codes: IBA biological aspect of ancestor

Genes annotated directly (1):
- CAALFM_C501300CA (mRNA-binding phosphate metabolism regulator): enables, IBA
